# mbd3

Organism: Homo sapiens
Source: Harmonizome dataset GeneRIF Biological Term Annotations
Set type: biological term
Association: gene-biological term associations from literature-supported statements describing functions of genes
Measurement: association by literature curation

methyl-CpG binding domain protein 3. DNA methylation is the major modification of eukaryotic genomes and plays an essential role in mammalian development. This gene belongs to a family of nuclear proteins which are characterized by the presence of a methyl-CpG binding domain (MBD). The encoded protein is a subunit of the NuRD, a multisubunit complex containing nucleosome remodeling and histone deacetylase activities. Unlike the other family members, the encoded protein is not capable of binding to methylated DNA. The protein mediates the association of metastasis-associated protein 2 with the core histone deacetylase complex. Alternative splicing results in multiple transcript variants of this gene. [provided by RefSeq, Jul 2013] (NCBI Entrez Gene Database, 53615)

Genes (8):
AURKA, CHD4, MBD3L1, GATAD2A, MBD3, GATAD2B, MBD2, MBD3L2
